Organism: Mus musculus
Source: Rat Genome Database disease ontology annotations
Evidence codes: IAGP association of genotype and phenotype; ISO sequence orthology

Genes annotated directly (3):
- Pkd2 (polycystin 2, transient receptor potential cation channel): ISO from ClinVar PMID:11968093
- Rpgrip1 (retinitis pigmentosa GTPase regulator interacting protein 1): ISO from ClinVar
- Rpgrip1l (Rpgrip1-like): IAGP from MouseDO; ISO from CTD; ISO from OMIM; 2 more

Disease: Joubert syndrome 7
A Joubert syndrome that has material basis in mutation in the RPGRIP1L gene on chromosome 16q12.2.
Identifier: DOID:0111002
Synonyms: JBTS7
Parent terms: is a Joubert syndrome; is a intellectual disability; is a ocular motility disease; is a cystic kidney disease; is a Ataxia
